# ZNF784 (zinc finger protein 784)

Organism: Homo sapiens
Source: ChEA3 tissue library, muscle
Content: genes co-expressed with the factor in samples of this tissue

Co-expressed genes (300):
FXYD1, TMEM143, SCN1B, COX6A2, GAMT, LRRC20, PPM1J, CACNG6, CTDNEP1, CNKSR1, PPP1R1A, ATP5F1D, MACROD1, LBX1, SIRT3, DMTN, FAM50B, ARX, ECH1, MDH2, ASB10, FOXO4, DYNLL2, MAF1, MRPL38,
CRAT, MAP2K7, FASTK, RSAD1, DVL1, ADSS1, PLPP7, DBNDD2, DYRK1B, SH2B2, ACADS, TMEM52, ZNF865, USF2, CBX7, TBX1, ARAF, CPTP, LRRC14B, CACNG1, TCF15, LDHD, DENND4B, UBAC1, PROB1,
QDPR, FHOD1, ENDOG, KLHL38, C6orf136, KCNA7, UCKL1, GOT2, RTN2, NLRX1, PDK2, SEMA6C, SLC25A11, SMDT1, ST3GAL3, FHL3, DUSP26, NOL3, NKAIN1, ASB12, CHCHD10, RILP, GPIHBP1, MRPS24, CHRNA10,
IMPA2, DECR2, EEF1A2, MAOB, ZNF853, PTP4A3, TMOD4, DHPS, DEXI, CLYBL, LMO1, NDUFV1, SDR39U1, ACHE, STBD1, VPS4A, WDR62, ATG4D, HADH, FITM1, SYPL2, SAMM50, TRIM7, GPT, HDAC11,
SLC29A2, S100A1, ACADVL, SHISA4, NDUFS2, COQ9, NUDT8, CA4, NEURL1, IPO13, NDUFB10, TMEM201, GTPBP6, HOXC10, D2HGDH, RPP25L, FBXW4, SPSB3, ALDH4A1, ZNF524, KCNJ12, PLAAT1, ORAI1, TLE2, DUSP29,
HOXC9, BAG1, TEF, CYC1, PHYH, KBTBD13, ACO2, SBK1, TBC1D17, CUEDC1, MEF2D, PDE4A, CARM1, TMEM38A, TECR, MYOZ3, PANK4, IDH2, ZNF672, MYLK2, ASB16, HEXD, GSTM4, TAFAZZIN, PTGES2,
LSM10, ZNF358, TLE5, MOB2, PERM1, BCKDHA, ILRUN, C19orf47, SLC2A4RG, CMBL, HIF1AN, REPIN1, SGCA, USP2, PIP4K2B, TACO1, FBP2, SLC24A3, MAP3K10, RNF10, MAMSTR, SDHA, NPEPL1, CCDC28B, COX4I2,
RPL3L, AIMP2, PGAM2, SCN4B, NDUFS8, NMNAT3, CFAP46, ZNF76, PNMT, NTF4, PGP, UPK3A, CAMK2B, UBL4A, NATD1, PEX5, PRSS56, ANKRD23, BTBD6, WDTC1, TCEA3, PLA2G4F, PEBP4, MECR, NDUFS3,
MAPK12, RXRA, STK25, PHKG1, TCAP, DNAJB6, TMEM11, GYS1, COQ10A, SNRNP25, FAM89B, C22orf39, DNASE1L1, MTARC2, PTGES3L, UBE2D4, COX5A, PMF1, AVPR2, ANK1, CLUH, CARNS1, RGMA, CDNF, STAC3,
FAAH, KEAP1, CIROZ, KCNT1, ESRRA, ART1, CCDC69, MYADML2, ECSIT, CIMIP2B, PLCD3, KLHDC3, ALDH5A1, MVB12B, SPATA2, TADA2B, KANK3, ZNRF1, TRIM54, ACAD8, CIMAP1D, MFNG, SLC37A4, DUSP13B, ALKBH7,
FRS3, ECI1, PRICKLE3, GPT2, RNF157, SOX18, ECHS1, MESP1, LINGO4, UBL7, TFEB, TNNC2, HIGD1B, FAM220A, C11orf71, EIF2B5, ATPAF1, RASD2, SYNPO, GMPR, SEMA4D, AURKAIP1, THRA, DCAF11, CACNB1,
ST6GALNAC2, LIN7B, OGDH, SLC35A4, RASA4, NGRN, KCNS3, MYPOP, IDH3B, PCIF1, UBE2B, KCNJ11, SLC38A3, RASA4B, HIRIP3, SNAI3, TRIP10, SRRD, MCRIP2, ACOT2, CS, HJV, UQCRFS1, HAGH, TRIM50
